# PD137127

Organism: Homo sapiens
Source: Probes & Drugs

Targets (4):
- EGFR (epidermal growth factor receptor): covalent; biochemical pActivity 7.72; cellular pActivity 7.88
- ERBB2 (erb-b2 receptor tyrosine kinase 2): covalent; biochemical pActivity 7.05; cellular pActivity 7.05
- ERBB4 (erb-b2 receptor tyrosine kinase 4): covalent; biochemical pActivity 6.52; cellular pActivity 6.52
- JAK3 (Janus kinase 3): cellular pActivity 5.62
